Organism: Homo sapiens
Source: Enrichr library PFOCR Pathways 2023
Set type: genes read from a pathway figure of a published paper
Resource: https://pfocr.wikipathways.org/

Genes (13):
- STAT5A (signal transducer and activator of transcription 5A)
- EGF (epidermal growth factor)
- STAT1 (signal transducer and activator of transcription 1)
- STAT3 (signal transducer and activator of transcription 3)
- TYK2 (tyrosine kinase 2)
- JAK3 (Janus kinase 3)
- STAT2 (signal transducer and activator of transcription 2)
- STAT6 (signal transducer and activator of transcription 6)
- IRF9 (interferon regulatory factor 9)
- EGFR (epidermal growth factor receptor)
- JAK2 (Janus kinase 2)
- JAK1 (Janus kinase 1)
- STAT4 (signal transducer and activator of transcription 4)

Gene list: PMC7552066 F4
Study: PMC7552066
